# Acute Otitis Media

Organism: Mus musculus
Source: Rat Genome Database disease ontology annotations
Evidence codes: IEP expression pattern; ISO sequence orthology

Acute inflammation of the MIDDLE EAR including the AUDITORY OSSICLES and the EUSTACHIAN TUBE.

Genes annotated directly (28):
- Arpc4 (actin related protein 2/3 complex, subunit 4): ISO PMID:26711468
- Bmp1 (bone morphogenetic protein 1): IEP PMID:21889218
- Bmp4 (bone morphogenetic protein 4): IEP PMID:21889218
- Bmp6 (bone morphogenetic protein 6): IEP PMID:21889218
- Bmp7 (bone morphogenetic protein 7): IEP PMID:21889218
- Bmp8a (bone morphogenetic protein 8a): IEP PMID:21889218
- Cald1 (caldesmon 1): ISO PMID:26711468
- Col3a1 (collagen, type III, alpha 1): ISO PMID:10453785
- Dock8 (dedicator of cytokinesis 8): ISO from ClinVar
- Dstn (destrin): ISO PMID:26711468
- Fgf10 (fibroblast growth factor 10): IEP PMID:21889218
- Fgf3 (fibroblast growth factor 3): IEP PMID:21889218
- Fgf6 (fibroblast growth factor 6): IEP PMID:21889218
- Fgfr1 (fibroblast growth factor receptor 1): IEP PMID:21889218
- Fn1 (fibronectin 1): ISO PMID:10453785
- Il17a (interleukin 17A): disease progression, ISO PMID:27497403
- Il22 (interleukin 22): disease progression, ISO PMID:27497403
- Lcp1 (lymphocyte cytosolic protein 1): ISO PMID:26711468
- Mapk8 (mitogen-activated protein kinase 8): IEP PMID:21307808
- Mbl2 (mannose-binding lectin (protein C) 2): susceptibility, ISO PMID:28403045
- Mmp2 (matrix metallopeptidase 2): IEP PMID:21889218
- Mmp3 (matrix metallopeptidase 3): IEP PMID:21889218
- Mmp9 (matrix metallopeptidase 9): IEP PMID:21889218
- Ncf2 (neutrophil cytosolic factor 2): ISO PMID:26711468
- Nlrp12 (NLR family, pyrin domain containing 12): ISO from ClinVar PMID:25741868
- S100a9 (S100 calcium binding protein A9 (calgranulin B)): ISO PMID:26711468
- Tlr2 (toll-like receptor 2): ISO PMID:28403045
- Tlr7 (toll-like receptor 7): sexual dimorphism, ISO PMID:28403045

Identifier: DOID:9000955
Parent terms: is a otitis media
